Organism: Homo sapiens
Source: Enrichr library Rare Diseases GeneRIF Gene Lists
Set type: genes associated with a disease
Resource: https://www.ncbi.nlm.nih.gov/gene/about-generif

Genes (199):
GHRL, ATM, MIR24-1, ASMT, KRT75, ETS1, TRPC1, FOXA1, NF1, VEGFA, PTH, CDKN2B, SNAP25, FOXE1, MKI67, DKK1, MIR33A, CDKN2C, PTHLH, CCL2, IGF1, FHIT, EPOR, MEN1, TGFBR2,
RGS5, IL6, MAPK1, PAX2, ESR1, FGF23, ID1, STIM1, PRKCA, ANO3, FOLR2, IL36RN, DSG3, ZFX, CDC73, TP63, ITGA6, DDR2, GCM2, GLI2, CDKN1A, EZR, ROCK1, TSC1, CREBBP,
VGF, DLC1, CCND1, PTH1R, HOXD11, GLI1, CASP8, PIK3CA, HIC1, GAST, IHH, CASR, RUNX3, PCNA, KRT19, COX14, CTNNB1, AREG, DKK2, AR, ROR1, LGALS3, VHL, RAF1, CYP27B1,
AIP, CTSD, CTTN, OTP, TSPO, ORAI1, ATP4A, CNR2, CXCL8, GNAL, RET, PAX8, CYP2C8, MIR155, MIR520C, CCN2, APC, ANO1, STX1A, MMP2, FGFR1, UCHL1, HOXD10, EGFR, SDHB,
CREB1, MIR373, SMAD3, ADGRG2, TAB2, CDH11, RUNX2, SNAP23, MIR126, MIR141, NFKB1, TGFB1, NOS3, BMP6, BRAF, RELA, SMAD7, SDHAF2, ITGB4, EPCAM, MIR146B, TNFRSF12A, TNFSF11, DIO2, GC,
SFRP1, MMP13, TERT, TNF, CDKN2A, FLNA, MAPK3, WNT3A, NOS2, BCL2, EVA1A, CALCA, PRL, PCSK2, CDH1, WNT3, IGF1R, ILK, IBSP, FAS, TNFSF10, AKR1C3, CD44, CDKN2D, PHOX2B,
GSK3B, AKT1, ANO2, JUN, CTNNBIP1, TBX1, NOG, FOLR1, BPIFA1, VDR, LRP5, TRMT1L, MIR296, RASSF1, KRT5, CDKN1B, SCN4B, ITGA5, GNAS, PCSK1, EPO, ELAVL1, BBS9, BMP2, CDK6,
ACTN2, TRPS1, HOXD13, KL, PRLR, TET2, MAP3K7, PRUNE2, EGR4, EZH2, ESR2, PRKAR1A, PTK2, MOK, ACTN3, PRKACA, CYP24A1, ERBB2, TGFBR1, VAMP1, CSF3, ITGB3, GATA3, PDX1

Gene set: Parathyroid carcinoma
